VPS45 (Homo sapiens): relations recorded in curated interaction databases

VPS45 interacts with ANKFY1 (BioGRID) [PMID 34079125]; AP2B1 (BioGRID) [PMID 34079125]; ARF6 (BioGRID) [PMID 34079125]; ASH2L (HPRD) [PMID 17500065]; ASPH (BioGRID) [PMID 33961781]; ATG16L1 (BioGRID) [PMID 37689310]; ATG9A (BioGRID) [PMID 34369648]; B3GAT1 (BioGRID) [PMID 34079125]; BCAR3 (IntAct/BioGRID) [PMID 25640309]; BET1 (IntAct/BioGRID) [PMID 29568061]; CASP8 (IntAct/BioGRID) [PMID 25640309]; CAV1 (BioGRID) [PMID 34079125]; CCDC6 (BioGRID) [PMID 35384245]; CDC42 (BioGRID) [PMID 31871319]; CEP128 (IntAct/BioGRID) [PMID 26638075]; CEP152 (IntAct/BioGRID) [PMID 26638075]; CFTR (IntAct) [PMID 36012204]; COPS5 (BioGRID) [PMID 31950832]; DAG1 (BioGRID) [PMID 26344197]; DIRAS3 (BioGRID) [PMID 34079125]; EBAG9 (BioGRID) [PMID 34079125]; EEA1 (IntAct/BioGRID) [PMID 29568061]; EGFR (IntAct/BioGRID) [PMID 35384245]; EGLN3 (BioGRID) [PMID 26972000]; EHD4 (IntAct/BioGRID) [PMID 30833792].
VPS45 interacts with ESR1 (IntAct/BioGRID) [PMID 31527615]; ESR2 (BioGRID) [PMID 29509190]; FAM131B (BioGRID) [PMID 28514442, 33961781]; FAM20C (BioGRID) [PMID 32149426]; FGFR1 (IntAct/BioGRID) [PMID 35384245]; FGFR4 (IntAct/BioGRID) [PMID 35384245]; GJA1 (BioGRID) [PMID 34079125]; GJD3 (BioGRID) [PMID 34079125]; GOLGA1 (BioGRID) [PMID 34079125]; GPRC5D (BioGRID) [PMID 26186194]; HEXIM1 (HPRD) [PMID 17500065]; HNF4A (BIND) [PMID 14988562]; HNRNPL (BioGRID) [PMID 28611215]; HOOK1 (BioGRID) [PMID 28718761]; HOOK3 (BioGRID) [PMID 28718761]; HRAS (IntAct/BioGRID) [PMID 30194290]; HSCB (IntAct) [PMID 24606901]; HSD3B7 (BioGRID) [PMID 34079125]; HSF2BP (BioGRID) [PMID 33961781]; HVCN1 (BioGRID) [PMID 33961781]; IFITM1 (BioGRID) [PMID 34709727]; IFITM3 (BioGRID) [PMID 34709727]; IGF1R (IntAct/BioGRID) [PMID 25640309]; KMT2B (HPRD) [PMID 17500065]; KMT2C (HPRD) [PMID 17500065].
VPS45 interacts with KRAS (IntAct/BioGRID) [PMID 30194290, 34079125]; LAMP1 (IntAct/BioGRID) [PMID 29568061, 34079125]; LAMP2 (BioGRID) [PMID 34079125]; LAMP3 (BioGRID) [PMID 34079125]; LAMTOR1 (BioGRID) [PMID 34079125]; LRRK2 (IntAct) [PMID 31046837]; LSR (IntAct/BioGRID) [PMID 28514442, 33961781]; MAGEA3 (BioGRID) [PMID 31267705]; MAPT (IntAct) [PMID 35063084]; MARCKS (BioGRID) [PMID 34079125]; NAPA (IntAct/BioGRID) [PMID 30833792, 33961781, 35271311]; NAPG (BioGRID) [PMID 33961781]; NCOA6 (HPRD) [PMID 17500065]; NINL (IntAct/BioGRID) [PMID 26638075]; NIPAL3 (IntAct/BioGRID) [PMID 28514442, 33961781]; NME5 (HPRD) [PMID 16189514]; NPAS1 (BioGRID) [PMID 33961781]; NRAS (IntAct/BioGRID) [PMID 30194290]; NTRK1 (BioGRID) [PMID 25921289]; OCRL (IntAct) [PMID 25107275]; PAGR1 (HPRD) [PMID 17500065]; PAX2 (IntAct/BioGRID) [PMID 25640309]; PAXIP1 (HPRD) [PMID 17500065]; PCM1 (BioGRID) [PMID 35384245]; PRKN (BioGRID) [PMID 35256949, 35509820].
VPS45 interacts with PTPN1 (IntAct/BioGRID) [PMID 25640309]; RAB11A (BioGRID) [PMID 34079125, 37232246]; RAB2A (BioGRID) [PMID 34079125]; RAB35 (BioGRID) [PMID 34079125]; RAB3B (BioGRID) [PMID 34079125]; RAB4A (BioGRID) [PMID 34079125]; RAB5A (IntAct/BioGRID) [PMID 11062261, 15016378, 29568061, 34079125]; RAB5C (BioGRID) [PMID 34079125]; RAB7A (BioGRID) [PMID 34432599]; RAB9A (BioGRID) [PMID 34079125]; RAC1 (BioGRID) [PMID 31871319]; RAC2 (BioGRID) [PMID 31871319]; RAC3 (BioGRID) [PMID 31871319]; RB1CC1 (IntAct/BioGRID) [PMID 25640309]; RBBP5 (HPRD) [PMID 17500065]; RBSN (IntAct/BioGRID/HPRD) [PMID 11062261, 19931244, 25416956, 26344197, 28514442, 33961781 and 1 more]; RET (IntAct/BioGRID) [PMID 35384245]; RFX3 (IntAct/BioGRID) [PMID 27173435]; RHOA (BioGRID) [PMID 31871319]; RHOB (BioGRID) [PMID 31871319, 34079125]; RHOC (BioGRID) [PMID 31871319]; RHOD (BioGRID) [PMID 31871319]; RHOF (BioGRID) [PMID 31871319]; RHOG (BioGRID) [PMID 31871319]; RHOH (BioGRID) [PMID 31871319].
VPS45 interacts with RHOJ (BioGRID) [PMID 31871319]; RIGI (BioGRID) [PMID 32513696]; RND2 (BioGRID) [PMID 31871319]; SCFD1 (BioGRID) [PMID 26344197]; SLC39A4 (BioGRID) [PMID 26186194, 33961781]; SNAP29 (BioGRID) [PMID 33961781]; SNTG1 (BioGRID) [PMID 11062261]; STX10 (BioGRID) [PMID 35271311]; STX12 (BioGRID) [PMID 26186194]; STX16 (IntAct/BioGRID/HPRD) [PMID 12110575, 28514442, 32296183, 33961781, 35271311]; STX4 (BioGRID) [PMID 34079125]; STX6 (BioGRID) [PMID 26186194, 33961781, 34079125, 35271311]; STX7 (BioGRID) [PMID 26186194, 34079125]; STX8 (BioGRID) [PMID 33961781]; STYK1 (IntAct/BioGRID) [PMID 35384245]; TFRC (BioGRID) [PMID 34709727]; TGOLN2 (IntAct/BioGRID) [PMID 29568061]; TIPARP (BioGRID) [PMID 35439318]; TMEM17 (IntAct/BioGRID) [PMID 26638075]; TMEM171 (BioGRID) [PMID 26186194]; TMEM9B (BioGRID) [PMID 33961781]; TMSB10 (BioGRID) [PMID 33961781]; TMT1A (BioGRID) [PMID 34079125]; TRIM23 (BioGRID) [PMID 35844135]; TRIM67 (BioGRID) [PMID 36215168].
VPS45 interacts with USP25 (IntAct) [PMID 35914814]; VAMP3 (BioGRID) [PMID 35271311]; VAMP4 (IntAct/BioGRID) [PMID 28514442, 33961781]; VAMP5 (IntAct/BioGRID) [PMID 30833792, 33961781]; VPS11 (BIND/HPRD) [PMID 14623309]; VPS18 (BIND/HPRD) [PMID 14623309]; VPS33A (BioGRID) [PMID 26344197]; VPS4B (BioGRID) [PMID 26344197]; VTI1A (BioGRID) [PMID 33961781, 35271311]; VTI1B (IntAct/BioGRID) [PMID 26186194, 28514442, 33961781]; ZFPL1 (BioGRID) [PMID 34079125]; ZNF827 (BioGRID) [PMID 22939629].